Organism: Homo sapiens
Source: Harmonizome dataset Pathway Commons Protein-Protein Interactions
Set type: interacting protein
Association: protein-protein associations from low-throughput or high-throughput protein-protein interaction data
Measurement: association by data aggregation

Genes (249):
AARS2, AASS, ABCB7, ABRAXAS1, ABRAXAS2, ACAD9, ACADVL, ACOT9, AFG3L2, AGK, AIFM1, ALB, ALDH18A1, ALDH1B1, ALDH1L2, ALDH2, AP2M1, ATAD3A, ATAD3B, ATP5F1A, ATP5F1B, ATP5F1C, ATP5MG, ATP5PB, ATP5PD,
BABAM1, BABAM2, BAG5, BARD1, BRCC3, C1QBP, CAPZA1, CAPZB, CASK, CCNA2, CDK1, CHCHD1, CLPX, COPS2, COQ8A, COX4I1, CPNE1, CPT2, DAP3, DBT, DDX28, DHX30, DLD, DNAJA3, DPY30,
ECH1, ECI1, ERAL1, ERLIN2, ERP44, ETFA, F7, FARS2, FASTKD1, FASTKD2, FLAD1, GADD45GIP1, GLDC, GLUD1, GRPEL1, GRSF1, GTPBP10, HADHA, HARS2, HDHD5, HK1, HNRNPDL, HSD17B10, HSPA1B, HSPA9,
HSPD1, IGF2BP2, IMMT, ISCA1, KARS1, LETM1, LIN7C, LONP1, LRPPRC, MALSU1, MCAT, MCCC2, MCU, ME2, METTL17, MMAB, MMUT, MOV10, MRM1, MRM3, MRPL1, MRPL10, MRPL11, MRPL12, MRPL13,
MRPL14, MRPL15, MRPL16, MRPL17, MRPL18, MRPL19, MRPL2, MRPL20, MRPL21, MRPL22, MRPL24, MRPL27, MRPL28, MRPL3, MRPL32, MRPL37, MRPL39, MRPL4, MRPL40, MRPL41, MRPL43, MRPL44, MRPL46, MRPL47, MRPL48,
MRPL49, MRPL50, MRPL51, MRPL54, MRPL55, MRPL58, MRPL9, MRPS10, MRPS11, MRPS14, MRPS15, MRPS16, MRPS17, MRPS18A, MRPS18B, MRPS2, MRPS21, MRPS22, MRPS23, MRPS24, MRPS25, MRPS26, MRPS27, MRPS28, MRPS30,
MRPS31, MRPS34, MRPS35, MRPS5, MRPS6, MRPS7, MRPS9, MRRF, MTG1, MTIF2, MTPAP, MTRES1, NAE1, NDUFA13, NDUFA9, NDUFAF3, NDUFS1, NDUFS2, NDUFS3, NDUFS8, NDUFV1, NGRN, NIPSNAP1, NME4, NOA1,
NOP53, NRDC, NRF1, NSUN4, OAT, OXA1L, PARS2, PCCB, PDK3, PFAS, PGAM5, PHB1, PHB2, PMPCA, PMPCB, PNPT1, POLDIP2, POLRMT, PRDX4, PRDX5, PRORP, PTCD1, PTCD3, PUS1, PUSL1,
PYCR2, RARS2, RBFA, RCC1L, RFC4, RPUSD3, RPUSD4, SARS2, SDHA, SFXN1, SHMT2, SLC25A1, SLC25A10, SLC25A11, SLC25A12, SLC25A13, SLC25A18, SLC25A3, SLC25A4, SLC25A5, SLC25A6, SLIRP, SSBP1, SSU72, STOML2,
SUCLA2, SUPV3L1, TARS2, TEFM, TFAM, TFB1M, TIMM21, TMLHE, TOP1, TRMT10C, TRUB2, TUFM, TWNK, UBA3, UIMC1, UQCRC1, UQCRC2, UQCRFS1, VARS2, VDAC1, VDAC3, WDR48, YARS2, YME1L1

Set: THNSL1
threonine synthase-like 1 (S. cerevisiae).  (NCBI Entrez Gene Database, 79896)
Link: http://www.ncbi.nlm.nih.gov/gene/79896
